# vegetative growth: normal

Organism: Saccharomyces cerevisiae S288C
Source: Saccharomyces Genome Database phenotype annotations

Growth under standard culture conditions (liquid or solid media).

Genes whose perturbation gives this phenotype (64):
- ERG1 (squalene monooxygenase): null, systematic mutation set, anaerobic conditions (YPD plus ergosterol and Tween-80 in th, heterozygous null mutants were sporulated, dissected, and incubated anaerobically to test growth of  PMID:16630279
- TOK1 (Tok1p): null, classical genetics, SDAP agar supplemented with KCl (0.1 mM) PMID:12535075
- HTB2 (histone H2B): unspecified, classical genetics PMID:7026046
- BNA3 (kynurenine--oxoglutarate transaminase): null, classical genetics, G0 minimal medium +/- nicotinic acid PMID:12062417
- ZWF1 (glucose-6-phosphate dehydrogenase): null, classical genetics PMID:2269430
- RPL31B (60S ribosomal protein eL31 RPL31B): null, classical genetics, slow growth at all temperatures PMID:18829863
- PRI1 (DNA primase subunit PRI1): null, systematic mutation set, anaerobic conditions (YPD plus ergosterol and Tween-80 in th, heterozygous null mutants were sporulated, dissected, and incubated anaerobically to test growth of  PMID:16630279
- PAM18 (Pam18p): reduction of function, classical genetics PMID:16105940
- MFB1 (Mfb1p): null, classical genetics, YPD | YPGlycerol medium PMID:16790494
- POP7 (ribonuclease P/MRP protein subunit POP7): null, systematic mutation set, anaerobic conditions (YPD plus ergosterol and Tween-80 in th, heterozygous null mutants were sporulated, dissected, and incubated anaerobically to test growth of  PMID:16630279
- UTR5 (Utr5p): null, systematic mutation set, anaerobic conditions (YPD plus ergosterol and Tween-80 in th, heterozygous null mutants were sporulated, dissected, and incubated anaerobically to test growth of  PMID:16630279
- YGL069C: null, systematic mutation set, anaerobic conditions (YPD plus ergosterol and Tween-80 in th, heterozygous null mutants were sporulated, dissected, and incubated anaerobically to test growth of  PMID:16630279
- YNG2 (histone acetyltransferase YNG2): overexpression, classical genetics PMID:20351216
- CTR9 (Ctr9p): null, classical genetics, permissive temperature (30°C) | sorbitol (1 M) PMID:12395202
- SEC3 (GTP-Rho binding exocyst subunit SEC3): null, systematic mutation set, anaerobic conditions (YPD plus ergosterol and Tween-80 in th, heterozygous null mutants were sporulated, dissected, and incubated anaerobically to test growth of  PMID:16630279
- YAH1 (adrenodoxin): reduction of function, classical genetics PMID:28867595
- YPI1 (type 1 protein phosphatase-activating protein YPI1): null, systematic mutation set, anaerobic conditions (YPD plus ergosterol and Tween-80 in th, heterozygous null mutants were sporulated, dissected, and incubated anaerobically to test growth of  PMID:16630279
- CAB2 (phosphopantothenate--cysteine ligase CAB2): null, systematic mutation set, anaerobic conditions (YPD plus ergosterol and Tween-80 in th, heterozygous null mutants were sporulated, dissected, and incubated anaerobically to test growth of  PMID:16630279
- MOT1 (DNA-binding ATPase): reduction of function, heterozygous diploid PMID:1312673
- NDC80 (kinetochore-associated Ndc80 complex subunit NDC80): unspecified, classical genetics, gene contains the ndc80-121 ts allele and the ndc80-126 intragenic suppressor PMID:25230952
- SHR3 (Shr3p): null, systematic mutation set, anaerobic conditions (YPD plus ergosterol and Tween-80 in th, heterozygous null mutants were sporulated, dissected, and incubated anaerobically to test growth of  PMID:16630279
- HES1 (oxysterol-binding protein related protein HES1): null, classical genetics, YEPD PMID:8017104
- PHO23 (Pho23p): overexpression, classical genetics PMID:20351216
- SEC61 (translocon subunit SEC61): reduction of function, classical genetics PMID:16822836
- HYP2 (translation elongation factor eIF-5A): null, systematic mutation set, anaerobic conditions (YPD plus ergosterol and Tween-80 in th, heterozygous null mutants were sporulated, dissected, and incubated anaerobically to test growth of  PMID:16630279
- RDN18-2 (18S ribosomal RNA): reduction of function, classical genetics PMID:18708582
- RPL7B (60S ribosomal protein uL30 RPL7B): null, classical genetics PMID:19466602
- YAE1 (Yae1p): null, systematic mutation set, anaerobic conditions (YPD plus ergosterol and Tween-80 in th, heterozygous null mutants were sporulated, dissected, and incubated anaerobically to test growth of  PMID:16630279
- PKH2 (serine/threonine protein kinase PKH2): null, heterozygous diploid, grows similar to wildtype in the S288C background (compare to CEN.PK2) PMID:9639312
- RDN18-1 (18S ribosomal RNA): reduction of function, classical genetics PMID:18708582
- TRR1 (thioredoxin-disulfide reductase TRR1): null, systematic mutation set, anaerobic conditions (YPD plus ergosterol and Tween-80 in th, heterozygous null mutants were sporulated, dissected, and incubated anaerobically to test growth of  PMID:16630279
- RPN9 (proteasome regulatory particle lid subunit RPN9): null, systematic mutation set, anaerobic conditions (YPD plus ergosterol and Tween-80 in th, heterozygous null mutants were sporulated, dissected, and incubated anaerobically to test growth of  PMID:16630279
- ERG27 (3-keto-steroid reductase): null, systematic mutation set, anaerobic conditions (YPD plus ergosterol and Tween-80 in th, heterozygous null mutants were sporulated, dissected, and incubated anaerobically to test growth of  PMID:16630279
- YNK1 (nucleoside diphosphate kinase): null, classical genetics PMID:8392963
- RNT1 (ribonuclease III): null, systematic mutation set, anaerobic conditions (YPD plus ergosterol and Tween-80 in th, heterozygous null mutants were sporulated, dissected, and incubated anaerobically to test growth of  PMID:16630279
- YFH1 (ferroxidase): null, systematic mutation set, anaerobic conditions (YPD plus ergosterol and Tween-80 in th, heterozygous null mutants were sporulated, dissected, and incubated anaerobically to test growth of  PMID:16630279
- RRP17 (rRNA-processing protein RRP17): null, systematic mutation set, anaerobic conditions (YPD plus ergosterol and Tween-80 in th, heterozygous null mutants were sporulated, dissected, and incubated anaerobically to test growth of  PMID:16630279
- ERG7 (lanosterol synthase ERG7): null, systematic mutation set, anaerobic conditions (YPD plus ergosterol and Tween-80 in th, heterozygous null mutants were sporulated, dissected, and incubated anaerobically to test growth of  PMID:16630279
- OLE1 (stearoyl-CoA 9-desaturase): null, systematic mutation set, anaerobic conditions (YPD plus ergosterol and Tween-80 in th, heterozygous null mutants were sporulated, dissected, and incubated anaerobically to test growth of  PMID:16630279
- YLR101C: null, systematic mutation set, anaerobic conditions (YPD plus ergosterol and Tween-80 in th, heterozygous null mutants were sporulated, dissected, and incubated anaerobically to test growth of  PMID:16630279
- ERG29 (Erg29p): null, systematic mutation set, anaerobic conditions (YPD plus ergosterol and Tween-80 in th, heterozygous null mutants were sporulated, dissected, and incubated anaerobically to test growth of  PMID:16630279
- NOP2 (rRNA (cytosine-C5-)-methyltransferase NOP2): reduction of function, classical genetics, growth rate is wild-type although 5-methylcytosine modification of residue 2870 in 25S rRNA is absen PMID:26196125
- PAF1 (Paf1p): null, classical genetics, permissive temperature (30°C) | sorbitol (1 M) PMID:12395202
- PXR1 (telomerase inhibitor): null, systematic mutation set, anaerobic conditions (YPD plus ergosterol and Tween-80 in th, heterozygous null mutants were sporulated, dissected, and incubated anaerobically to test growth of  PMID:16630279
- TOM20 (TOM complex receptor protein TOM20): null, systematic mutation set, anaerobic conditions (YPD plus ergosterol and Tween-80 in th, heterozygous null mutants were sporulated, dissected, and incubated anaerobically to test growth of  PMID:16630279
- SCD5 (Scd5p): reduction of function, classical genetics, endocytosis is normal; cortical localization of Scd5p is disrupted PMID:16251346
- TRM7 (tRNA methyltransferase TRM7): null, systematic mutation set, anaerobic conditions (YPD plus ergosterol and Tween-80 in th, heterozygous null mutants were sporulated, dissected, and incubated anaerobically to test growth of  PMID:16630279
- FAS2 (trifunctional fatty acid synthase subunit FAS2): null, systematic mutation set, anaerobic conditions (YPD plus ergosterol and Tween-80 in th, heterozygous null mutants were sporulated, dissected, and incubated anaerobically to test growth of  PMID:16630279
- RIM2 (Rim2p): null, systematic mutation set, anaerobic conditions (YPD plus ergosterol and Tween-80 in th, heterozygous null mutants were sporulated, dissected, and incubated anaerobically to test growth of  PMID:16630279
- ERG26 (sterol-4-alpha-carboxylate 3-dehydrogenase (decarboxylating)): null, systematic mutation set, anaerobic conditions (YPD plus ergosterol and Tween-80 in th, heterozygous null mutants were sporulated, dissected, and incubated anaerobically to test growth of  PMID:16630279
- KAE1 (tRNA N6-adenosine threonylcarbamoyltransferase): null, systematic mutation set, anaerobic conditions (YPD plus ergosterol and Tween-80 in th, heterozygous null mutants were sporulated, dissected, and incubated anaerobically to test growth of  PMID:16630279
- TRK2 (Trk2p): null, classical genetics, SDAP agar supplemented with KCl (0.1 mM) PMID:12535075
- JAC1 (J-type chaperone JAC1): null, systematic mutation set, anaerobic conditions (YPD plus ergosterol and Tween-80 in th, heterozygous null mutants were sporulated, dissected, and incubated anaerobically to test growth of  PMID:16630279
- NTC20 (Ntc20p): null, classical genetics PMID:11018040
- ADE13 (adenylosuccinase ADE13): null, classical genetics, glycerol or ethanol as carbon source PMID:7896125
- YBR190W: null, systematic mutation set, anaerobic conditions (YPD plus ergosterol and Tween-80 in th, heterozygous null mutants were sporulated, dissected, and incubated anaerobically to test growth of  PMID:16630279
- RHO3 (Rho family GTPase RHO3): null, systematic mutation set, anaerobic conditions (YPD plus ergosterol and Tween-80 in th, heterozygous null mutants were sporulated, dissected, and incubated anaerobically to test growth of  PMID:16630279
- AHC1 (Ahc1p): null, classical genetics, minimal medium (ada2 null mutant shows slow growth in this m PMID:10490601
- CDC13 (telomere-binding protein CDC13): reduction of function, classical genetics, YPD PMID:11230149
- ERG9 (bifunctional farnesyl-diphosphate farnesyltransferase/squalene synthase): null, systematic mutation set, anaerobic conditions (YPD plus ergosterol and Tween-80 in th, heterozygous null mutants were sporulated, dissected, and incubated anaerobically to test growth of  PMID:16630279
- KES1 (oxysterol-binding protein KES1): null, classical genetics, YEPD plus 0.1% tryptophan PMID:8017104
- GLE2 (RNA export factor GLE2): null, systematic mutation set, anaerobic conditions (YPD plus ergosterol and Tween-80 in th, heterozygous null mutants were sporulated, dissected, and incubated anaerobically to test growth of  PMID:16630279
- NOG1 (putative GTPase NOG1): unspecified, classical genetics PMID:17443350
- SWH1 (oxysterol-binding protein related protein SWH1): null, classical genetics, YEPD plus 0.1% tryptophan PMID:8017104

Further genes annotated to more specific terms (2):
- ZRT1 (high-affinity Zn(2+) transporter ZRT1)
- PDC2 (Pdc2p)

Child terms with annotated genes: vegetative growth: normal (ethanol) (1); vegetative growth: normal (aluminium(3+)) (1); vegetative growth: normal (lithium chloride) (2); vegetative growth: normal (sodium chloride) (2)
